Malignant neoplasm of breast (part 1 of 2)
Homo sapiens, Enrichr library DisGeNET

Set type: genes associated with a disease
Resource: https://www.disgenet.org

Genes (5052):
DELEC1, SEPTIN4, MARCHF8, SEPTIN9, A2M, A2ML1, AAAS, AADAC, AANAT, AARS1, AATF, ABCA1, ABCA3, ABCA4, ABCB1, ABCB10, ABCB11, ABCB5, ABCB6, ABCB8, ABCC1, ABCC10, ABCC11, ABCC12, ABCC2,
ABCC3, ABCC4, ABCC5, ABCC8, ABCG1, ABCG2, ABHD12B, ABI1, ABL1, ABL2, ABO, ABRAXAS1, ACACA, ACAD8, ACADM, ACADSB, ACAP1, ACCS, ACE, ACE2, ACHE, ACKR1, ACKR2, ACKR3, ACKR4,
ACLY, ACO2, ACOX2, ACP1, ACP3, ACP5, ACSBG1, ACSL4, ACTA2, ACTB, ACTN1, ACTN4, ACTR2, ACVR1, ACVR1C, ACY1, AD11, AD5, ADA, ADAM10, ADAM11, ADAM12, ADAM15, ADAM17, ADAM22,
ADAM23, ADAM29, ADAM33, ADAM8, ADAM9, ADAMTS1, ADAMTS12, ADAMTS13, ADAMTS17, ADAMTS18, ADAMTS19, ADAMTS2, ADAMTS8, ADAR, ADAT3, ADGRF4, ADGRF5, ADGRL2, ADH1B, ADH1C, ADH5, ADH7, ADHFE1, ADIPOQ, ADIPOR1,
ADIPOR2, ADK, ADM, ADO, ADORA1, ADORA2B, ADPRS, ADRA1A, ADRA1D, ADRA2B, ADRB1, ADRB2, ADRB3, ADRM1, AFAP1, AFDN, AFF1, AFF3, AFP, AGAP2, AGER, AGFG1, AGK, AGO2, AGO3,
AGO4, AGR2, AGR3, AGT, AGTR1, AGTR2, AHCY, AHNAK, AHR, AHRR, AHSA1, AHSA2P, AHSG, AICDA, AIF1, AIFM1, AIM2, AIMP2, AIRIM, AJAP1, AKAP10, AKAP12, AKAP13, AKAP3, AKAP4,
AKAP6, AKAP8, AKAP9, AKIP1, AKR1A1, AKR1B1, AKR1B10, AKR1C1, AKR1C2, AKR1C3, AKR1C4, AKT1, AKT1S1, AKT2, AKT3, ALAD, ALB, ALCAM, ALDH1A1, ALDH1A2, ALDH1A3, ALDH1B1, ALDH1L1, ALDH2, ALDH3A1,
ALDH7A1, ALDOA, ALG1, ALK, ALKBH3, ALKBH5, ALKBH8, ALOX12, ALOX15, ALOX5, ALOX5AP, ALPI, ALS2CL, ALX1, AMACR, AMBP, AMD1, AMELX, AMFR, AMH, AMHR2, AMOT, AMOTL1, AMPH, ANAPC4,
ANAPC5, ANAPC7, ANG, ANGPT1, ANGPT2, ANGPTL1, ANGPTL2, ANGPTL4, ANGPTL7, ANIB1, ANIB3, ANK1, ANK2, ANKEF1, ANKHD1, ANKHD1-EIF4EBP3, ANKRD11, ANKRD12, ANKRD29, ANKRD30A, ANKRD36B, ANKRD46, ANKRD6, ANLN, ANO1,
ANO7, ANP32A, ANP32B, ANP32E, ANPEP, ANTXR1, ANTXR2, ANXA1, ANXA2, ANXA3, ANXA5, ANXA6, ANXA7, AOC1, AP1M1, AP2A1, APBB1, APC, APC2, APCS, APEX1, API5, APOA1, APOA4, APOBEC3A,
APOBEC3B, APOC3, APOC4, APOD, APOE, APOL1, APP, APPBP2, APPL1, APPL2, APRG1, APRT, AQP1, AQP3, AQP5, AQP8, AR, ARAF, ARAP1, ARAP3, AREG, ARF1, ARF3, ARF6, ARFGAP3,
ARFGEF1, ARFGEF2, ARFGEF3, ARFRP1, ARG1, ARGLU1, ARHGAP1, ARHGAP10, ARHGAP11A, ARHGAP24, ARHGAP29, ARHGAP31, ARHGAP32, ARHGDIA, ARHGDIG, ARHGEF1, ARHGEF12, ARHGEF2, ARHGEF28, ARHGEF38, ARHGEF4, ARHGEF5, ARHGEF7, ARID1A, ARID1B,
ARID3B, ARID4A, ARID4B, ARL11, ARL2, ARMC8, ARMC9, ARNT, ARNT2, ARPIN, ARPP21, ARR3, ARRB1, ARRB2, ARRDC3, ARSA, ARSF, ARTN, ASAH1, ASAH2B, ASAP1, ASCC1, ASCC2, ASCL1, ASF1B,
ASH2L, ASL, ASNS, ASRGL1, ASS1, ASTN2, ATAD2, ATAD3A, ATAD3B, ATF2, ATF3, ATF4, ATF5, ATF6, ATG12, ATG4A, ATG7, ATIC, ATM, ATN1, ATP1B1, ATP1B2, ATP2A3, ATP2B1, ATP2B2,
ATP2B3, ATP2B4, ATP2C2, ATP6AP2, ATP6V0A2, ATP6V0B, ATP6V0C, ATP6V1C1, ATP7A, ATP7B, ATP8B1, ATR, ATRX, ATXN1, ATXN3L, AURKA, AURKB, AURKC, AVP, AVPR2, AXIN1, AXIN2, AXL, AZGP1, AZU1,
B2M, B3GALNT2, B3GAT1, B4GALT7, BAAT, BABAM1, BABAM2, BACE2, BACH1, BAD, BAG1, BAG3, BAGE, BAK1, BANF1, BANP, BAP1, BARD1, BARX2, BAX, BBC3, BCAP31, BCAR1, BCAR3, BCAR4,
BCAS1, BCAS2, BCAS3, BCAS4, BCAT1, BCCIP, BCHE, BCL10, BCL11A, BCL2, BCL2A1, BCL2L1, BCL2L10, BCL2L11, BCL2L12, BCL2L14, BCL2L2, BCL2L2-PABPN1, BCL3, BCL6, BCL7A, BCL9, BCL9L, BCO1, BCORL1,
BCR, BCS1L, BCYRN1, BDH1, BDH2, BDKRB1, BDNF, BDNF-AS, BDP1, BECN1, BEND7, BEX2, BGLAP, BGN, BHLHA15, BHLHE22, BHLHE23, BHLHE40, BHLHE41, BHMT, BID, BIK, BIN1, BIRC2, BIRC3,
BIRC5, BIRC6, BLCAP, BLID, BLM, BLTP2, BLTP3A, BMAL1, BMAL2, BMI1, BMP1, BMP10, BMP2, BMP4, BMP5, BMP6, BMP7, BMPR1A, BMPR1B, BMPR2, BMX, BNIP1, BNIP3, BNIP3L, BOC,
BOD1L1, BPHL, BPIFA4P, BPY2, BPY2B, BPY2C, BRAF, BRAP, BRCA1, BRCA1P1, BRCA2, BRCA3, BRCC3, BRD2, BRD3, BRD4, BRD8, BRF2, BRI3, BRI3BP, BRINP1, BRIP1, BRMS1, BRMS1L, BRS3,
BRSK1, BRWD3, BSG, BST2, BTD, BTF3P11, BTG1, BTG2, BTG3-AS1, BTK, BTLA, BTRC, BUB1, BUB1B, BUB3, BUD31, BYSL, C10orf88, C10orf90, C1GALT1, C1orf52, C1orf87, C1QA, C1QB, C1QBP,
C1QL1, C20orf181, C3, C4A, C4B, C4B_2, C4orf50, C5orf34, CA1, CA10, CA11, CA12, CA13, CA9, CABIN1, CACNA1G, CACNA1I, CACNA2D2, CACNA2D3, CACUL1, CACYBP, CAD, CADM1, CALB1, CALCA,
CALCR, CALD1, CALM1, CALM2, CALM3, CALR, CAMK1, CAMK1D, CAMK2B, CAMKMT, CAMLG, CAMP, CANX, CAP1, CAPG, CAPN2, CAPNS1, CARD10, CARD16, CARD8, CARM1, CASC16, CASC22, CASC3, CASC8,
CASD1, CASP10, CASP14, CASP2, CASP3, CASP5, CASP7, CASP8, CASP9, CASR, CAST, CASZ1, CAT, CATSPERE, CAV1, CAV2, CAVIN1, CAVIN2, CAVIN3, CBFA2T2, CBFA2T3, CBFB, CBL, CBLC, CBLL2,
CBR1, CBR3, CBS, CBX1, CBX3, CBX5, CBX7, CBX8, CCAR2, CCAT2, CCDC170, CCDC6, CCDC8, CCDC88C, CCK, CCL14, CCL16, CCL18, CCL19, CCL2, CCL20, CCL21, CCL22, CCL25, CCL27,
CCL28, CCL4, CCL4L1, CCL4L2, CCL5, CCL7, CCN1, CCN2, CCN3, CCN4, CCN5, CCN6, CCNA1, CCNA2, CCNB1, CCNB2, CCNC, CCND1, CCND2, CCND3, CCNE1, CCNE2, CCNF, CCNG2, CCNJ,
CCNL2, CCNQ, CCR10, CCR2, CCR5, CCR6, CCR7, CCR9, CCRL2, CCT2, CCT4, CCT5, CD109, CD14, CD151, CD160, CD163, CD177, CD1A, CD1D, CD2, CD200, CD200R1, CD24, CD27,
CD274, CD276, CD33, CD34, CD36, CD38, CD3D, CD40, CD40LG, CD44, CD46, CD47, CD48, CD55, CD59, CD6, CD63, CD68, CD70, CD74, CD80, CD82, CD83, CD8A, CD9,
CD99, CDA, CDC14A, CDC20, CDC25A, CDC25B, CDC25C, CDC27, CDC42, CDC42BPA, CDC42BPB, CDC6, CDC7, CDCA8, CDCP1, CDH1, CDH10, CDH11, CDH13, CDH2, CDH20, CDH23, CDH3, CDH5, CDK1,
CDK10, CDK11B, CDK12, CDK14, CDK19, CDK2, CDK3, CDK4, CDK5, CDK5R1, CDK6, CDK7, CDK8, CDK9, CDKN1A, CDKN1B, CDKN1C, CDKN2A, CDKN2B, CDKN2B-AS1, CDKN2C, CDKN2D, CDKN3, CDO1, CDR1,
CDR2, CDR3, CDS1, CDX2, CEACAM1, CEACAM19, CEACAM3, CEACAM5, CEACAM6, CEACAM7, CEBPA, CEBPB, CEBPD, CELA1, CELF2, CELSR2, CEMIP, CENPA, CENPB, CENPE, CENPF, CENPH, CENPX, CEP57, CEP70,
CEP85L, CERK, CERS2, CERS5, CERT1, CETN1, CFAP97, CFHR5, CFI, CFL1, CFL2, CFLAR, CFP, CFTR, CGA, CGB3, CGB5, CGB8, CHAC1, CHAF1A, CHAF1B, CHD1L, CHD5, CHDH, CHEK1,
CHEK2, CHFR, CHGB, CHI3L1, CHIT1, CHKA, CHL1, CHPT1, CHRNA4, CHRNA9, CHRND, CHST11, CHST3, CHUK, CIB1, CIB2, CIC, CIITA, CIMAP3, CIP2A, CISD1, CISD2, CISH, CITED1, CITED2,
CITED4, CKAP2, CKAP4, CKB, CKS1B, CKS1BP7, CLASRP, CLCA1, CLCA2, CLCA4, CLCN1, CLCN3, CLDN1, CLDN16, CLDN2, CLDN3, CLDN4, CLDN5, CLDN6, CLDN7, CLDND1, CLEC10A, CLIC1, CLIC3, CLIC4,
CLIP1, CLIP2, CLK2, CLN3, CLOCK, CLPTM1L, CLSPN, CLU, CLUL1, CMA1, CMC2, CMTR1, CNBP, CNGA2, CNKSR1, CNNM3, CNNM4, CNOT7, CNOT8, CNOT9, CNR1, CNR2, CNTN3, CNTN6, CNTROB,
COG3, COL11A1, COL11A2, COL12A1, COL15A1, COL18A1, COL19A1, COL1A1, COL4A1, COL4A2, COL7A1, COLGALT2, COMMD3-BMI1, COMP, COMT, COP1, COPS5, COPS6, COPS8, CORO1A, CORO1C, CORT, COTL1, COX11, COX4I1,
COX5A, COX8A, CP, CPA1, CPB1, CPB2, CPD, CPEB2, CPEB4, CPNE3, CPOX, CPSF3, CPSF6, CPSF7, CPT1A, CPT2, CPVL, CR1, CRABP1, CRABP2, CRAT, CRCP, CREB1, CREB3, CREB3L1,
CREB3L4, CREBBP, CREM, CRH, CRHR1, CRHR2, CRIP1, CRIP2, CRIPAK, CRIPTO, CRISP2, CRISPLD2, CRK, CRKL, CRMP1, CRP, CRTC1, CRTC2, CRX, CRY1, CRY2, CRYAA, CRYAB, CRYGC, CRYGEP,
CRYZ, CSE1L, CSF1, CSF1R, CSF2, CSF3, CSGALNACT1, CSH1, CSH2, CSHL1, CSK, CSMD1, CSN1S1, CSN2, CSNK1D, CSNK1E, CSNK2A1, CSNK2A2, CSNK2B, CSPG4, CSPP1, CSRP2, CST1, CST3, CST4,
CST5, CST6, CST9, CSTA, CT45A1, CT55, CT83, CTAA1, CTAG1A, CTAG1B, CTBP1, CTBP2, CTCF, CTCFL, CTDSP1, CTHRC1, CTIF, CTLA4, CTNNB1, CTNND1, CTNND2, CTR9, CTSB, CTSC, CTSD,
CTSK, CTSL, CTSO, CTSZ, CTTN, CTU1, CTU2, CUBN, CUEDC2, CUL1, CUL3, CUL4A, CUL5, CUTC, CUX1, CX3CL1, CXADR, CXADRP1, CXCL1, CXCL10, CXCL12, CXCL13, CXCL14, CXCL16, CXCL17,
CXCL2, CXCL3, CXCL5, CXCL8, CXCL9, CXCR1, CXCR2, CXCR3, CXCR4, CXCR5, CXCR6, CXXC5, CYB5A, CYB5R3, CYB5R4, CYBA, CYBB, CYBRD1, CYFIP2, CYGB, CYLD, CYP11A1, CYP17A1, CYP19A1, CYP1A1,
CYP1A2, CYP1B1, CYP24A1, CYP26A1, CYP27A1, CYP27B1, CYP2A6, CYP2B6, CYP2C18, CYP2C19, CYP2C8, CYP2C9, CYP2D6, CYP2E1, CYP3A4, CYP3A43, CYP3A5, CYP3A7, CYP3A7-CYP3A51P, CYP4B1, CYP4F3, CYP4Z1, CYP4Z2P, CYSLTR1, CYSLTR2,
DAAM1, DAB2, DACH1, DACT1, DAG1, DAP, DAP3, DAPK1, DAPK2, DAPK3, DAW1, DAZ1, DAZAP1, DBH-AS1, DBN1, DCAF1, DCC, DCD, DCK, DCN, DCPS, DCTN4, DCTN6, DDB2, DDHD2,
DDIAS, DDIT3, DDIT4, DDO, DDR1, DDR2, DDT, DDX1, DDX10, DDX17, DDX18, DDX20, DDX21, DDX3X, DDX46, DDX5, DDX53, DDX54, DDX59, DECR1, DEF6, DEFA1, DEFA1B, DEK, DENR,
DEPP1, DEPTOR, DERL1, DERL3, DES, DFFA, DGCR8, DGKA, DGKE, DGKG, DGKZ, DHDDS, DHFR, DHRS11, DHRS2, DHS, DHX16, DHX32, DIABLO, DIAPH3, DICER1, DIO3, DIP2A, DIP2C, DIRAS3,
DKK1, DKK2, DKK3, DKK4, DLAT, DLC1, DLD, DLEC1, DLEU1, DLG5, DLGAP1, DLK1, DLL1, DLL3, DLL4, DLX2, DLX4, DLX5, DMBT1, DMD, DMP1, DMTF1, DMXL2, DNAAF4, DNAH8,
DNAH9, DNAI7, DNAJA3, DNAJB4, DNAJC13, DNAJC15, DNAJC2, DNAJC21, DNAJC24, DNALI1, DNASE1, DNASE1L3, DNER, DNM1L, DNM2, DNMT1, DNMT3A, DNMT3B, DOC2A, DOCK1, DOCK8, DOK1, DOK7, DOP1A, DOT1L,
DPAGT1, DPEP1, DPP4, DPT, DPYD, DRAM1, DRD2, DRD3, DRG1, DROSHA, DSC2, DSC3, DSN1, DSP, DST, DTX3, DTX3L, DUOXA1, DUSP1, DUSP2, DUSP22, DUSP23, DUSP4, DUSP5, DUSP6,
DVL1, DVL1P1, DVL2, DVL3, DYM, DYNC2H1, DYNLL1, DYRK1B, DYRK2, DYSF, DZIP1, E2F1, E2F2, E2F3, E2F4, E2F5, E2F7, E2F8, EBAG9, EBF1, EBI3, EBP, ECD, ECE1, ECHDC1,
ECHS1, ECM1, ECRG4, ECT2, EDA, EDA2R, EDAR, EDIL3, EDN1, EDN3, EDNRA, EDNRB, EED, EEF1A1, EEF1A2, EEF1B2, EEF1B2P2, EEF2, EEF2K, EEIG1, EFCAB13, EFEMP1, EFEMP2, EFNA1, EFNA2,
EFNA3, EFNA5, EFNB2, EGF, EGFL7, EGFR, EGLN1, EGLN2, EGLN3, EGR1, EGR3, EHBP1, EHMT1, EHMT2, EI24, EIF2AK2, EIF2S2, EIF3A, EIF3C, EIF3E, EIF3H, EIF3M, EIF4A1, EIF4A2, EIF4B,
EIF4E, EIF4E3, EIF4EBP1, EIF4G1, EIF4G2, EIF5, EIF6, ELANE, ELAPOR1, ELAVL1, ELAVL2, ELF1, ELF3, ELF5, ELK1, ELK3, ELK4, ELL3, ELN, ELOC, ELOF1, ELOVL1, ELP1, ELP3, EMB,
EMD, EMILIN2, EMP1, EMSY, EN2, ENAH, ENDOG, ENG, ENGASE, ENHO, ENO1, ENOX2, ENPEP, ENPP1, ENPP2, ENTPD5, ENTREP3, EOMES, EP300, EPAS1, EPB41L3, EPB41L4B, EPB41L5, EPCAM, EPG5,
EPHA1, EPHA10, EPHA2, EPHA3, EPHA4, EPHA5, EPHA8, EPHB2, EPHB4, EPHB6, EPHX1, EPO, EPOR, EPS15, EPS8, EPSTI1, EPX, ERAL1, ERBB2, ERBB3, ERBB4, ERCC1, ERCC2, ERCC3, ERCC4,
ERCC5, ERCC6, EREG, ERG, ERLIN2, ERN1, ERP29, ERRFI1, ERV3-1, ERVK-11, ERVK-12, ERVK-15, ERVK-18, ERVK-19, ERVK-20, ERVK-22, ERVW-1, ERVW-4, ESPL1, ESR1, ESR2, ESRP1, ESRP2, ESRRA, ESRRB,
ESRRG, ETF1, ETS1, ETS2, ETV1, ETV3, ETV4, ETV5, ETV6, EVL, EXO1, EXOC3L1, EXTL3, EYA1, EYA2, EZH2, EZR, F10, F11R, F2, F2R, F2RL1, F2RL2, F2RL3, F3,
F5, F7, F8, F9, FA2H, FAAH, FABP3, FABP4, FABP5, FABP7, FADD, FAF1, FAH, FAM107B, FAM124B, FAM131A, FAM215A, FAM217B, FAM53A, FAN1, FANCA, FANCB, FANCC, FANCD2, FANCE,
FANCF, FANCM, FAP, FARP1, FAS, FASLG, FASN, FASTKD2, FASTKD3, FAT1, FAT4, FATE1, FBH1, FBL, FBLIM1, FBLN1, FBLN2, FBLN5, FBP1, FBXL7, FBXO10, FBXO11, FBXO28, FBXO31, FBXO32,
FBXO8, FBXW4, FBXW7, FCER1A, FCGR1BP, FCGR2A, FCGR3A, FCGR3B, FCRL3, FCRL5, FECH, FEM1C, FEN1, FERMT1, FERMT2, FERMT3, FEZ1, FFAR1, FGA, FGD1, FGD3, FGD5, FGF1, FGF10, FGF13,
FGF17, FGF18, FGF19, FGF2, FGF3, FGF4, FGF7, FGF8, FGF9, FGFBP1, FGFR1, FGFR2, FGFR3, FGFR4, FGFRL1, FGR, FHIT, FHL2, FHL3, FIBP, FKBP4, FKBPL, FKTN, FLACC1, FLG,
FLI1, FLII, FLNA, FLNB, FLOT1, FLOT2, FLT1, FLT3LG, FLT4, FMO5, FMR1, FN1, FNBP1L, FNDC3B, FOLR1, FOLR2, FOS, FOSB, FOSL1, FOSL2, FOXA1, FOXA2, FOXC1, FOXC2, FOXD3,
FOXF1, FOXF2, FOXG1, FOXJ1, FOXJ2, FOXK2, FOXL1, FOXM1, FOXN3, FOXO1, FOXO3, FOXP1, FOXP2, FOXP3, FOXP4, FOXQ1, FOXR2, FPGS, FRA6E, FRA7G, FRA7H, FRAT1, FRK, FRMPD1, FRS2,
FRS3, FRY, FRZB, FSCB, FSCN1, FSD1, FSD1L, FSHR, FSIP1, FST, FSTL1, FSTL3, FTH1, FTL, FTO, FUS, FUT1, FUT2, FUT3, FUT4, FUT8, FXR1, FXYD3, FXYD5, FYN,
FZD1, FZD5, FZD7, FZD8, FZR1, G3BP1, G3BP2, G6PC1, G6PD, GAB1, GAB2, GABARAP, GABARAPL1, GABPA, GABRA3, GABRA4, GABRP, GADD45A, GADD45G, GAL, GALNS, GALNT14, GALNT4, GALNT5, GALNT6,
GAPDH, GARS1, GAS1, GAS1RR, GAS5, GAS6, GAST, GATA1, GATA2, GATA3, GATA4, GATA5, GATA6, GATAD2B, GATD3, GATD3B, GATM, GBP2, GC, GCLC, GCNT2, GCY, GDE1, GDF1, GDF10,
GDF15, GDF2, GDF3, GDF5, GDNF, GDPD5, GEMIN2, GEMIN4, GEN1, GFAP, GFM1, GFPT1, GFRA1, GFRAL, GFUS, GGA1, GGA3, GGCT, GGH, GGTA1P, GH1, GHR, GHRH, GHRHR, GHRL,
GHSR, GIGYF1, GIGYF2, GIMAP1, GINS2, GIPC1, GIPC2, GIT1, GJA1, GJA3, GJA8, GJB2, GJB6, GJC2, GKN1, GLB1, GLCE, GLI1, GLI2, GLI3, GLO1, GLRX3, GLS, GLS2, GLUL,
GM2A, GMNN, GMPR2, GNA12, GNA13, GNAI2, GNAS, GNB1, GNB1L, GNB3, GNE, GNG12-AS1, GNL3, GNMT, GNRH1, GNRHR, GOLGA2, GOLGB1, GOLIM4, GOLPH3, GOLT1A, GOPC, GORASP1, GOSR1, GOT2,
GPAA1, GPAT2, GPAT3, GPATCH2, GPC1, GPC2, GPC3, GPC6, GPD1, GPER1, GPI, GPNMB, GPR17, GPR180, GPR35, GPR42, GPR45, GPRC5A, GPSM2, GPX1, GPX2, GPX3, GPX4, GPX6, GPX7,
GRAP2, GRB14, GRB2, GRB7, GREB1, GRHL2, GRIK2, GRIK3, GRIN1, GRIN2D, GRK2, GRK3, GRK4, GRM1, GRM6, GRN, GRP, GRPR, GSDMB, GSK3B, GSN, GSR, GSTA1, GSTA2, GSTK1,
GSTM1, GSTM2, GSTM3, GSTM4, GSTM5, GSTO1, GSTO2, GSTP1, GSTT1, GSTZ1, GTF2A1, GTF2H1, GTF2H4, GTF3A, GTSE1, GUCY1A2, GUCY2F, GZMB, H1-0, H1-2, H19, H2AC20, H2AC21, H2AJ, H2AX,
H2AZ1, H2BC12, H2BC14, H2BC4, H2BC6, H4C1, HABP2, HACD1, HADHA, HADHB, HAGH, HAMP, HARS1, HAS1, HAS2, HAT1, HAVCR1, HAX1, HBB, HBEGF, HBP1, HCA1, HCAR2, HCAR3, HCN1,
HDAC1, HDAC2, HDAC3, HDAC4, HDAC6, HDAC7, HDAC8, HDAC9, HDC, HDDC3, HDLBP, HEATR1, HEATR6, HEATR9, HECW1, HELLS, HELQ, HEPACAM, HEPACAM2, HERC2, HES1, HES6, HEXIM1, HEY, HEY1,
HEY2, HEYL, HFE, HGF, HGS, HHAT, HHEX, HHLA2, HIC1, HIF1A, HIF1AN, HIPK2, HIVEP1, HIVEP2, HIVEP3, HJURP, HK1, HK2, HK3, HLA-A, HLA-B, HLA-C, HLA-DOA, HLA-DOB, HLA-DQA1,
HLA-DQB1, HLA-DRB1, HLA-G, HLCS, HMBS, HMGA1, HMGA2, HMGB1, HMGB2, HMGB3, HMGCR, HMGCS2, HMGN1, HMGN5, HMMR, HMOX1, HNF4A, HNMT, HNRNPA1, HNRNPA2B1, HNRNPC, HNRNPD, HNRNPDL, HNRNPK, HNRNPL,
HNRNPM, HNRNPR, HNRNPU, HOOK1, HOOK3, HOTAIR, HOXA-AS2, HOXA1, HOXA10, HOXA11-AS, HOXA3, HOXA4, HOXA5, HOXA9, HOXA@, HOXB1, HOXB13, HOXB5, HOXB7, HOXB9, HOXC10, HOXC11, HOXC6, HOXC8, HOXC9,
HOXD1, HOXD10, HOXD11, HOXD13, HOXD3, HOXD@, HP, HPGD, HPGDS, HPN, HPR, HPRT1, HPSE, HPSE2, HRAS, HRG, HRH3, HRNR, HS3ST2, HS6ST2, HSD11B1, HSD11B2, HSD17B1, HSD17B12, HSD17B13,
HSD17B2, HSD17B4, HSD17B6, HSD17B7, HSD17B8, HSD3B1, HSF1, HSP90AA1, HSP90AA2P, HSP90AB1, HSP90B1, HSP90B2P, HSPA14, HSPA1A, HSPA1B, HSPA4, HSPA5, HSPA8, HSPB1, HSPB2, HSPB3, HSPB8, HSPD1, HSPG2, HSPH1,
HTATIP2, HTC2, HTN3, HTR2A, HTR3C, HTRA1, HTT, HUNK, HUS1, HVCN1, HYAL1, HYAL2, IAPP, IARS1, IBSP, ICAM1, ICAM4, ICAM5, ICOS, ID1, ID4, IDH1, IDH2, IDO1, IDUA,
IER3, IFI16, IFI27, IFI30, IFITM1, IFITM10, IFNA1, IFNA13, IFNA2, IFNB1, IFNG, IFNGR1, IFNGR2, IFT122, IGBP1, IGDCC3, IGF1, IGF1R, IGF2, IGF2BP1, IGF2BP2, IGF2BP3, IGF2R, IGFBP1, IGFBP2,
IGFBP3, IGFBP4, IGFBP5, IGFBP7, IGFBPL1, IGHG3, IGHMBP2, IGKC, IGSF1, IHH, IKBKB, IKBKE, IKBKG, IKZF2, IKZF3, IL10, IL11, IL13, IL13RA2, IL15, IL15RA, IL16, IL17A, IL17B, IL17C,
IL17D, IL17F, IL17RB, IL18, IL18R1, IL19, IL1A, IL1B, IL1R1, IL1RAPL2, IL1RN, IL2, IL20, IL20RA, IL21, IL21R, IL22, IL23R, IL24, IL25, IL27, IL2RA, IL2RG, IL3, IL31RA,
IL32, IL33, IL4, IL4R, IL5, IL6, IL6R, IL6ST, IL7, IL7R, IL9, ILF3, ILK, ILRUN, IMMP2L, IMMT, IMP3, IMPDH1, INA, INCENP, ING1, ING2, ING4, ING5, INHA,
INHBB, INHBE, INPP4B, INPP5J, INPP5K, INPPL1, INSIG2, INSR, INTS2, INTS6, INTU, IPO13, IQGAP1, IQSEC1, IRAIN, IRAK1, IRF1, IRF3, IRF4, IRF5, IRF6, IRF7, IRF8, IRF9, IRS1,
IRS2, IRX2, IRX5, ISG15, ISG20, ISL1, IST1, ISYNA1, ITCH, ITFG1, ITGA2, ITGA2B, ITGA4, ITGA5, ITGA6, ITGA9, ITGAM, ITGAV, ITGB1, ITGB2, ITGB3, ITGB3BP, ITGB4, ITGB5, ITGB6,
ITGBL1, ITIH2, ITIH4, ITIH5, ITK, ITM2B, ITPR1, ITSN2, JAG1, JAG2, JAK1, JAK2, JAK3, JAKMIP3, JMJD1C, JMJD6, JPT1, JTB, JUN, JUNB, JUND, JUP, KALRN, KANK1, KANK2,
KAT2A, KAT2B, KAT5, KAT6A, KAT6B, KAT7, KBTBD8, KCNA1, KCNA3, KCNA5, KCNH1, KCNH2, KCNH4, KCNH8, KCNIP3, KCNJ1, KCNJ15, KCNJ3, KCNK5, KCNK9, KCNMA1, KCNN3, KCNT2, KDM1A, KDM1B,
KDM2A, KDM2B, KDM3A, KDM3B, KDM4A, KDM4B, KDM4C, KDM5A, KDM5B, KDM5C, KDM6A, KDM6B, KDR, KEAP1, KHDRBS1, KHDRBS3, KIF12, KIF14, KIF16B, KIF18A, KIF20A, KIF20B, KIF22, KIF23, KIF24,
KIF26B, KIF2A, KIF2C, KIF3C, KIF5A, KIF6, KIFC1, KIFC3, KIN, KIR2DL5B, KIR2DS2, KISS1, KISS1R, KIT, KITLG, KL, KLF10, KLF15, KLF17, KLF2, KLF4, KLF5, KLF6, KLF8, KLF9,
KLHL1, KLK1, KLK10, KLK11, KLK12, KLK13, KLK14, KLK15, KLK2, KLK3, KLK4, KLK5, KLK6, KLK7, KLK8, KLK9, KLLN, KLRC4-KLRK1, KLRK1, KMT2A, KMT2B, KMT2C, KMT2D, KMT5A, KMT5AP1,
KMT5C, KNG1, KPNA2, KPNA5, KRAS, KRIT1, KRT13, KRT14, KRT17, KRT18, KRT19, KRT2, KRT20, KRT5, KRT6A, KRT7, KRT76, KRT8, KRT81, KRT88P, KRTAP10-8, KRTAP20-1, KRTAP21-1, KSR1, KTN1,
L1CAM, L3MBTL1, L3MBTL4, LALBA, LAMA2, LAMA3, LAMA5, LAMB1, LAMC2, LAMP2, LAMP3, LAMTOR2, LAMTOR3, LAMTOR5, LAP, LAPTM4B, LARP7, LASP1, LATS1, LATS2, LBR, LBX1, LCN1, LCN2, LCP1,
LDHA, LDHAL6B, LDHB, LDLR, LEF1, LEP, LEPR, LEPROT, LETMD1, LGALS1, LGALS2, LGALS3, LGALS3BP, LGALS4, LGALS7, LGALS7B, LGALS9, LGMN, LGR5, LGR6, LHB, LHCGR, LHX2, LIAT1, LIF,
LIFR, LIG3, LIG4, LILRB1, LIMA1, LIMD1, LIMD2, LIMK1, LIMS1, LIN28A, LIN28B, LIN9, LINC-PINT, LINC-ROR, LINC00160, LINC00472, LINC00598, LINC01016, LINC01193, LINC01194, LINC02210-CRHR1, LIPE, LIPG, LLGL1, LLGL2,
LMF2, LMLN, LMNA, LMO2, LMO4, LMTK3, LNPEP, LNPK, LOC100288966, LOC100505909, LOC100506248, LOC101930123, LOC102723971, LOC105369230, LOC107987479, LOC400499, LONP1, LONRF3, LOX, LOXL1, LOXL2, LOXL3, LOXL4, LPA, LPAR1,
LPAR2, LPAR3, LPAR6, LPCAT1, LPL, LPO, LPP, LPXN, LRBA, LRIG1, LRMDA, LRP1, LRP2, LRP5, LRP6, LRPAP1, LRPPRC, LRRC15, LRRC26, LRRC4, LRRC49, LRRC59, LRRC7, LRRFIP1, LRRK2,
LRTOMT, LRWD1, LSM1, LSP1, LSR, LSS, LTA, LTB4R, LTB4R2, LTBR, LTF, LUM, LXN, LY6K, LYN, LYPD4, LYPD5, LYVE1, LZTS1, LZTS2, MACC1, MACF1, MACROD1, MACROH2A1, MAD1L1,
MAD2L1, MAD2L2, MAFD2, MAGEA1, MAGEA4, MAGEC2, MAGED2, MAGED4, MAGED4B, MAGEE1, MAGEE2, MAGEH1, MAGI2, MAGOHB, MAGT1, MAK16, MAL, MAL2, MALAT1, MALT1, MAMDC4, MAML1, MANEA, MAOA, MAP1LC3A,
MAP1LC3B, MAP1S, MAP2, MAP2K1, MAP2K3, MAP2K4, MAP2K5, MAP2K7, MAP3K1, MAP3K10, MAP3K11, MAP3K12, MAP3K13, MAP3K14, MAP3K20, MAP3K3, MAP3K5, MAP3K6, MAP3K7, MAP3K7CL, MAP3K8, MAP3K9, MAP4K4, MAP7D2, MAPK1,
MAPK12, MAPK14, MAPK15, MAPK3, MAPK6, MAPK7, MAPK8, MAPK9, MAPRE1, MAPT, MARCKS, MARCKSL1, MARK4, MARVELD1, MAS1, MASTL, MAT1A, MATK, MAVS, MAZ, MB, MBD2, MBL2, MBOAT4, MBTPS1,
MC1R, MC4R, MCAM, MCAT, MCC, MCF2L, MCF2L2, MCL1, MCM2, MCM3, MCM3AP, MCM5, MCM7, MCOLN1, MCPH1, MCTS1, MDC1, MDK, MDM2, MDM4, MECOM, MECP2, MED1, MED12, MED13,
MED14, MED19, MED25, MED28, MEF2A, MEFV, MEG3, MEGF8, MEGF9, MEIS1, MELK, MEMO1, MEN1, MEPE, MERTK, MET, METTL6, METTL8, MFAP5, MFGE8, MFN2, MFT2, MGAT1, MGAT3, MGAT5
